intellectual disability, autosomal dominant 14
Homo sapiens, GenCC gene-disease validity submissions

Identifier: MONDO:0013819

Genes (1):
- ARID1A (AT-rich interaction domain 1A): strong (autosomal dominant, Illumina) PMID:20522713 PMID:22426308; strong (autosomal dominant, Labcorp Genetics (formerly Invitae)) PMID:22426308 PMID:23906836; definitive (autosomal dominant, G2P); strong (autosomal dominant, PanelApp Australia) PMID:22426308 PMID:23929686
